Set: RH28
Species: Homo sapiens
Database: Enrichr library DepMap CRISPR GeneDependency CellLines 2023
Set type: genes whose CRISPR knockout reduces the fitness of a cancer cell line
Resource: https://depmap.org/

Genes (472):
HIF1AN ZBTB18 MZT2A SNRNP48 SLC39A10 XYLT2 FIGNL1 TAX1BP3 TAF5L ANKRD65 FDFT1 FGFBP3 DIDO1 BRD1 NUP58 SLIRP CUTA FOXK1 EIF4E2 COQ2 SCG5 FAM50A AKIRIN1 MED24 CNOT9
VPS8 ZC3H13 SMARCAL1 H1-2 SLC30A9 FAAP100 STRC ATP5MG SPIC FANCM UQCRQ CTNNB1 SUZ12 SLC2A1 PTTG1 RPUSD4 RNF123 SLC25A37 MRPL50 OR2T2 TFAP2B IPPK KRTAP4-3 GCN1 LIG1
GYPE MED19 RPP25L RABIF MYBL2 MARCHF9 ANAPC13 MATR3 IMPDH2 PPP1R35 ZNF593 SLC35A1 OR10A4 ARHGAP21 PPM1G RPIA H3C4 KRTAP4-4 SMIM3 COX11 FANCF DUXA RBM15 POLQ ANKRD52
APOBEC3B TTL ZNF695 GART STAT5A ATP6V0A1 EXOC2 CIAO2A HSF1 OR4N2 NFE2L3 TIPRL ATXN7L3 UBR5 POLE3 VOPP1 SCYL1 GPX8 MEX3A KCTD10 NDE1 PRPF39 CYC1 REV3L SFTA2
ASIC1 MICOS13 DOLK TSEN34 NDUFB4 CNOT11 KRT31 COMMD6 PLEKHJ1 TUBE1 RNASEH2C SOX8 PHF12 DPH6 EAF1 WRAP73 UQCR11 OR52W1 NAGLU TCF12 PLIN4 DRG1 KCTD5 RBM12 CEP131
ZNF486 KRTAP19-6 CDK8 WDR76 C1orf122 SYNGR2 ABHD11 PTMS ZNF217 CCSAP MSRB1 ZEB2 BAP1 AKR7A3 PRRC2A MIIP NDUFB8 MED15 H2AC25 MED7 ZNF143 ARPP19 TMEM167A UBE2V1 LIN54
SEPHS2 ATRX PPM1D HNRNPA0 OR8A1 KRTAP5-1 NFKBIE LAGE3 PDCD5 COG6 ARF1 EP300 NFRKB OR2T35 VMA21 DROSHA UQCC3 UBE2Q1 TADA2A CDK6 SVBP FOXO1 RARS2 DAZAP1 RAB3A
PNKP KLF16 NCDN LENG1 TCERG1 CMIP EIF5B GTF3C6 EMC6 BIRC6 SIX1 YPEL3 WAPL TRNAU1AP ATP23 RHOF HUS1 FBXW7 KAT7 LAMTOR4 RHOC OR7G2 MBTPS2 GOT2 PIK3CA
STEEP1 DDN ENSA RAB11A PGRMC2 DICER1 MUS81 NRDC PRDX2 NSMCE4A SELENOH AK2 FIRRM HOXC9 PAX3 FBLIM1 SLC25A41 SLC25A1 VPS36 SSX5 CLTCL1 ATP2C1 SINHCAF MT1X OR4K1
RPL41 MARCHF5 CARM1 PTOV1 KIAA1143 SRD5A3 EEFSEC ASNS TECR EXT1 SCNM1 FANCE SLC25A22 TMX2 ARHGAP11A NUTM2A MDM2 BRCA2 RBM10 CCNC CCDC12 SNX32 MED10 CKS2 PSMG1
POC1A SRRM2 MMGT1 LPCAT3 CTDSP1 QKI EHMT2 SDHB PLEKHM1 AMY2A PEF1 GOLGA6L6 SLC38A2 TYRO3 LSM12 MYCN NDUFA6 GFOD2 METTL1 TKT ASS1 FBXO28 MED25 NCKAP1 MYOG
SRRD IGF1R CUL2 CA11 TSLIG3B EXOC8 TRIM61 DDX1 XPR1 FGFR1OP2 GATAD2A MEAF6 GGNBP2 MCCD1 RSRC2 SCARF1 KIF22 ICE2 RANBP3 IGFBPL1 MIOS RHOA CYB5R4 RALGAPB FAAP20
MSL1 HAPSTR1 RPE65 HSD17B12 TNKS LARP6 BIRC2 HDAC2 ANKRD17 BMF NXT1 HDGFL2 HEXIM1 CCDC43 TEDC2 SETD2 FUBP1 CTXN1 NAA30 SETD5 SAFB TDG STAG2 PC COIL
PAQR6 METTL17 DAXX SPMAP1 PCGF1 GLRX3 EIF4ENIF1 KRT33A AMBRA1 BTAF1 VPS29 IRS1 NF2 MARCHF6 EMC1 OR1D5 PDCD6IP ZNF511 EMC4 DNAAF5 PPA2 WASF2 PPP4R3A C17orf58 RAC3
SIVA1 PPIH TBL1XR1 DLL1 UBE2R2 RPRD2 MYOD1 SLC3A2 CATSPER1 TNPO1 EDF1 ATP6V0E1 SRSF5 STXBP3 FPGS HNRNPA1 GGCX COG4 LRRC37A2 NR2C2AP H3C11 OR2T27 CDS2 NASP MICOS10
PTAR1 SMURF2 SETD1B KRAS TSC22D2 NDUFA2 SP2 PPP1R1A NISCH GPR137C CCND2 OLFML3 ZSCAN20 EFNA3 PSMB11 VPS4A ADNP FZR1 CEP55 TXNRD1 EPOP NSMCE1 LTN1 KAT2A CHD8
KLF7 QRICH1 CHCHD3 SEPSECS LIAS EED BRCA1 LYRM2 PDSS1 SPICE1 ATXN2 RPS6KA3 MSI2 TADA1 CSH2 INHBE METTL15 QPCT PAXIP1 PUM1 TADA3 CSF3 SMARCA4 MT2A OR4C46
DNAJA1 SIGLEC11 DMRTC2 FAM185A UBA6 KIAA2013 BTRC LCE3A IMMT NDUFS3 CXCL2 STAMBP UCHL5 RING1 VPS54 WDR45B ASCC3 PTDSS1 TUSC2 DCAKD SLC25A38 SNRPA TUBA1A USP18 VCL
SPAG5 PSTK LLPH CUX1 FAM25A SLC25A51 CS ITPK1 HOXC10 RBM5 PARN YTHDF2 TAOK1 CENPX SAP130 EXTL2 NIPBL KHSRP AASDHPPT PHC1 THRAP3 AURKAIP1
